# C-type lectin domain containing (CLEC)

Organism: Homo sapiens
Source: HGNC gene groups

A C-type lectin (CLEC) is a type of carbohydrate-binding protein domain known as a lectin. The C-type designation is from their requirement for calcium for binding. Proteins that contain C-type lectin domains have a diverse range of functions including cell-cell adhesion, immune response to pathogens and apoptosis.

Members (86):
ACAN ASGR1 ASGR2 ATRN ATRNL1 BCAN CD207 CD209 CD248 CD302 CD69 CD72 CD93 CHODL CLEC10A CLEC11A CLEC12A CLEC12B CLEC14A CLEC16A CLEC17A CLEC18A CLEC18B CLEC18C CLEC19A
CLEC1A CLEC1B CLEC20A CLEC2A CLEC2B CLEC2D CLEC2L CLEC3A CLEC3B CLEC4A CLEC4C CLEC4D CLEC4E CLEC4F CLEC4G CLEC5A CLEC6A CLEC7A CLEC9A COLEC10 COLEC11 COLEC12 DGCR2 FCER2 FREM1
KLRB1 KLRC1 KLRC2 KLRC3 KLRD1 KLRF1 KLRF2 KLRG1 KLRG2 KLRK1 LAYN LY75 MBL1P MRC1 MRC2 NCAN OLR1 PKD1 PKD1L2 PKD1L3 PLA2R1 PRG2 PRG3 REG1A REG1B
REG3A REG3G REG4 SELE SELL SELP SFTPA1 SFTPA2 SFTPD THBD VCAN

Identifier: HGNC group 1298
